Organism: Homo sapiens
Source: MSigDB 2026.2.Hs, GO biological process

Members (38):
BMP10, BMPR1A, DLL4, DSP, EDNRA, ENG, FGFR2, FKBP1A, FOXH1, HAND1, ISL1, LRP2, MED1, MYBPC3, MYH6, MYH7, MYL2, MYL3, NKX2-5, NOG, NOTCH1, NRG1, PKP2, POU4F1, PROX1,
RBPJ, RYR2, SMAD4, SMAD7, TGFB1, TGFB2, TGFBR1, TGFBR3, TNNC1, TNNI3, TNNT2, TPM1, ZFPM2

Gene list: GOBP_VENTRICULAR_CARDIAC_MUSCLE_TISSUE_MORPHOGENESIS
ventricular cardiac muscle tissue morphogenesis
Exact source: GO:0055010
